Disease: autoimmune lymphoproliferative syndrome type 2B
Species: Caenorhabditis elegans
Database: Alliance of Genome Resources disease annotations
Description: An autoimmune lymphoproliferative syndrome that has material basis in homozygous mutation in the CASP8 gene on chromosome 2q33.
Identifier: DOID:0110116
Synonyms: ALPS2B; ALPS with recurrent viral infections; autoimmune lymphoproliferative syndrome type 2B (ALPS2B); autoimmune lymphoproliferative syndrome, type IIB; autoimmune lymphoproliferative syndrome with recurrent viral infections; caspase 8 deficiencies
Parent terms: is a autosomal recessive disease; is a autoimmune lymphoproliferative syndrome
Evidence codes: IEA electronic annotation

Associated genes (2):
- ced-3 (Cell death protein 3 subunit p17): implicated via orthology, IEA based on CASP8 (Hsa), Casp8 (Mmu)
- csp-3 (Non-catalytic caspase homolog csp-3): implicated via orthology, IEA based on CASP8 (Hsa)
